Set: tumorigenesis
Species: Mus musculus (genes given as human orthologs)
Database: Harmonizome dataset MPO Gene-Phenotype Associations
Link: http://www.informatics.jax.org/searches/Phat.cgi?id=MP:0002006
Set type: phenotype
Association: gene-phenotype associations from phenotyping studies of knockout mice
Measurement: association by various assays depending on phenotype

Genes (518):
A4GNT, ABCB4, ACADVL, ACE, ACOX1, ACP3, ACTB, ACVR1, ADAM15, ADAMTS12, AFP, AGTR2, AHR, AHRR, AIP, AIRE, ALOX15, AMBN, AMHR2, ANTXR1, ANXA1, ANXA7, APC, APEX1, APOBEC3B,
AR, ARHGEF4, ARID4A, ARL6IP5, ASIP, ASXL1, ATAD5, ATF2, ATF3, ATG4C, ATM, ATP11C, ATP2A2, ATP2C1, ATR, AURKA, AURKB, B3GNT6, BAD, BCL2, BECN1, BHLHA15, BHMT, BIN3, BLM,
BLNK, BMF, BRAF, BRCA1, BRCA2, BTG3, BUB1, BUB1B, BUB3, CABLES1, CACFD1, CAT, CAV1, CBX7, CCL13, CCM2L, CCNDBP1, CCNG1, CCR2, CD151, CD226, CD248, CD34, CD44, CD47,
CDC20, CDC25A, CDK11A, CDK5RAP2, CDKN1A, CDKN1B, CDKN2A, CDKN2B, CDKN2C, CDX2, CEACAM1, CEBPA, CEBPB, CERS2, CHD2, CHEK2, CHFR, CHORDC1, CHUK, COP1, COPS6, CREBBP, CST3, CTNNB1, CTSG,
CUL9, CXCL16, CXCR2, CXCR3, CXCR6, CYBB, CYGB, CYLD, CYP1A2, CYP1B1, CYP2E1, CYTIP, DCC, DCLRE1A, DDB2, DEK, DGKD, DKC1, DMTF1, DNA2, DNAI7, DND1, DNMT1, DOK1, DOK2,
DOK3, DOT1L, DPH1, DRD2, E2F1, EAF2, EEF1E1, EGR1, EIF2S2, ENTPD5, EPHA2, EPHX1, EPM2A, ERCC2, ERCC6, ERCC8, ERRFI1, ESAM, ESPL1, ESR2, ETS2, ETV6, EXO1, EXT1, F3,
FAH, FANCD2, FANCM, FAS, FASLG, FBLN5, FBXO4, FEN1, FGF22, FHIT, FLCN, FLI1, FLT3, FOLR1, FOS, FOXM1, FOXN1, FOXO3, FPR2, FSHR, FUT7, FZR1, GADD45A, GAST, GLIPR1,
GNAI2, GNMT, GON4L, GPR68, GPRC5A, GPX7, GRM1, GSTP1, GTF2IRD1, GZMA, GZMB, H19, H2AX, HACE1, HCK, HCST, HELQ, HIC1, HINT1, HIPK1, HIVEP3, HMGA1, HMGN1, HPRT1, HR,
HRAS, HTATIP2, ICAM1, ID1, IDH2, IER3, IFNAR1, IFNAR2, IFNB1, IFNG, IFNGR1, IGHM, IKZF1, IKZF3, IL10, IL12A, IL12B, IL12RB2, IL1A, IL1B, IL1R1, IL22, IL22RA2, IL23A, IL5,
IL5RA, IL6, IL6R, IL6ST, ING1, ING2, INHA, INPP5D, IP6K2, IQGAP2, IRF1, IRF4, IRF8, ITGAL, ITGB1, ITGB3, JAK2, JAM3, KIT, KITLG, KLF10, KMT2A, KRAS, KRT10, KRT14,
KRT9, LATS1, LEP, LEPR, LIG1, LIG4, LMO7, LRIG2, LTBP4, LYST, LZTS1, MAD1L1, MAD2L1, MAP3K6, MAP3K8, MAPK8, MAPKAPK5, MC4R, MCM2, MCM4, MCM8, MCM9, MDM2, MEN1, MET,
MGAT3, MGAT5, MGMT, MIF, MIR122, MLH1, MMP1, MMP11, MMP19, MMP2, MMP7, MMP8, MMP9, MOS, MPG, MSH2, MSH3, MSH6, MSI2, MSMB, MTF1, MTSS1, MTUS1, MUC1, MUC2,
MUS81, MXI1, MYC, MYD88, MYH14, MZF1, NBN, NCOA3, NCOA5, NDRG1, NEIL1, NEU3, NF1, NF2, NFE2, NFE2L2, NIT1, NKX2-8, NKX3-1, NLRP12, NLRP6, NME1, NOS2, NOTCH1, NQO1,
NQO2, NR0B1, NR1H4, NRP1, NUAK2, NUDT1, OGG1, PAQR3, PAX6, PCSK6, PCYT1B, PDCD1, PDCD1LG2, PDCD4, PER2, PGF, PGR, PIK3CA, PINX1, PKD1, PLA2G4A, PLAU, PLCD1, PLCE1, PLCL1,
PLD1, PLG, PLK1, PLK3, PML, PMS2, POLD1, POLE, POLG, POLH, POMC, POSTN, PPARD, PPARG, PPARGC1A, PPP2R1A, PRDM2, PRDX1, PRF1, PRKAR1A, PRKCA, PRKCH, PRKDC, PRL, PRLR,
PSMB8, PSMB9, PSME1, PSME2, PTCH1, PTEN, PTGER1, PTGER2, PTGER4, PTGS2, PTP4A3, PTPRJ, PTPRT, PVR, RAD50, RAE1, RALGAPA2, RALGDS, RASAL2, RASSF1, RASSF5, RB1, RBBP8, RC3H1, RECQL4,
RET, RGPD1, RHOB, RIGI, RINT1, RNF19B, RNF8, ROBO1, RPA1, RRAS, RRAS2, RUNX1, S100A4, S1PR2, SAMD9L, SAV1, SCRIB, SELL, SF1, SFN, SGO1, SIPA1, SIRT2, SKI, SKIL,
SLC29A3, SLC7A11, SMAD3, SMAD4, SMAD9, SMAP1, SMARCA4, SMARCB1, SMG1, SMURF2, SOAT1, SOCS1, SOD2, SPARC, SPART, SPI1, SPN, SPP1, SPRY2, SPTBN1, SRPX, SSBP2, STAB2, STAG1, STARD13,
STAT1, STAT6, STK11, STK3, STK4, SUV39H1, SUV39H2, TCF3, TCF7, TERC, TERT, TES, TET2, TFF1, TGFB1, TGFBI, TGFBR2, TGM2, THBS2, THRB, TIAM1, TICAM1, TLR2, TLR3, TLR4,
TMPRSS11D, TNF, TNFRSF10A, TNFRSF13B, TNFRSF1A, TNFRSF1B, TNFSF10, TNK1, TNXB, TOM1L2, TP53, TP53BP1, TP53BP2, TP53INP1, TP63, TP73, TPX2, TREM1, TREX2, TRIM24, TRIM27, TRIM62, TRPV1, TSC1, TSC2,
TSPAN33, TTC7A, TUSC2, TXNIP, UACA, UIMC1, UNG, USP44, VEGFD, VHL, WIF1, WRN, WWOX, XPA, XPC, XRCC6, ZEB1, ZFHX3
